Organism: Rattus norvegicus
Source: Gene Ontology annotations
Aspect: biological process
Evidence codes: IBA biological aspect of ancestor; IDA direct assay; IEA electronic annotation; IMP mutant phenotype; ISO sequence orthology; ISS sequence or structural similarity; TAS traceable author statement

Genes annotated directly (18):
- Abcc8 (ATP binding cassette subfamily C member 8): involved in, IEA
- Cartpt (CART prepropeptide): involved in, IDA PMID:16443761
- Cnr1 (cannabinoid receptor 1): involved in, IMP PMID:19644453
- Cpt1a (carnitine palmitoyltransferase 1A): involved in, IMP PMID:11988095
- Eipr1 (EARP complex and GARP complex interacting protein 1): involved in, IMP PMID:3172165
- Gcg (glucagon): acts upstream of or within, ISO | involved in, ISS; ISO
- Gck (glucokinase): acts upstream of or within, ISO | involved in, IBA; ISO
- Gip (gastric inhibitory polypeptide): involved in, TAS PMID:8446620; IEA
- Hadh (hydroxyacyl-CoA dehydrogenase): involved in, ISS; IEA; ISO
- Mtnr1b (melatonin receptor 1B): involved in, IBA; IEA; ISO
- Ppp3ca (protein phosphatase 3 catalytic subunit alpha): involved in, IEA
- Ppp3cb (protein phosphatase 3 catalytic subunit beta): involved in, IDA (occurs in type B pancreatic cell) PMID:11978799; IEA
- Ppp3cc (protein phosphatase 3 catalytic subunit gamma): involved in, IEA
- Slc25a22 (solute carrier family 25 member 22): involved in, IMP PMID:19584051
- Slc8b1 (solute carrier family 8 member B1): involved in, ISS; IEA; ISO
- Sstr5 (somatostatin receptor 5): acts upstream of or within, ISO | involved in, IBA
- Syt7 (synaptotagmin 7): involved in, IMP PMID:17709608; ISS; IEA; ISO
- Syt9 (synaptotagmin 9): involved in, IMP PMID:16165130

Genes annotated directly: involved in, ISO (7):
Hnf4a, Ifng, Il1b, Kcnj11, Nos2, Pick1, Tfap2b

Genes annotated directly: involved in, ISS; ISO (8):
Alox5, Bmal1, Ccl5, Cela2a, Clock, Il6, Per2, Uqcc2

Genes annotated directly: involved in, IEA; ISO (4):
Rfx3, Rfx6, Slc16a1, Tnf

Genes annotated directly: acts upstream of or within, ISO (4):
- Pde3b (phosphodiesterase 3B)
- Srebf1 (sterol regulatory element binding transcription factor 1)
- Lep (leptin)
- Ensa (endosulfine alpha)

Further genes annotated to more specific terms (180):
Midn, Epha5, Hmgcr, Sidt2, Nos1, Sirt4, Serp1, Nnat, Rest, Stx4, Cask, Crhr2, Hcfc1, C1qtnf12, Rph3al, Tbc1d1, Myh9, Inhbb, Gnao1, Nr1d1, Ptpmt1, Gnaz, RT1-Db1, Abcg1, Pdx1,
Uts2, Casr, Sri, Oxct2a, Ucn3, Ptger3, Glp1r, Camk2n1, Acvr1c, Ffar1, Klf7, Stxbp5l, Hif1a, Atg7, Trpa1, Mlxipl, Srrm3, Gpr68, Irs1, Cacna1d, Birc5, Trpm2, Slc2a2, Mup4l1, Hdac1,
Mir130a, Ptbp1, Slc25a12, Dynll1, Gpld1, Fkbp1b, Aacs, Tiam1, Sytl4, Tgs1, Crh, Jagn1, Ppard, Mcu, Pde8b, Ccn3, Aldoa, Cdk16, Baiap3, Pck2, Rptor, Npff, C2cd2l, Abca12, Bmp8a,
Ucp2, Kcnb1, Irs2, Gper1, Nr0b2, Fam3d, Trh, Sirt6, Abat, Prkn, Foxo1, Rbp4, Pde4c, Slc30a8, Ndufaf2, Myt1, Agt, Blk, Fto, Cacna1e, Ncoa6, Nr1h4, Tardbp, Sirt3, Cacna2d1,
Nkx6-1, Arrb1, Pla2g6, Oga, Kcnk16, Pfkm, Bad, Capn10, Nadk, Psmd9, Adra2a, Nlgn2, Efna5, Neurod1, Oxct1, Prkce, Hmgn3, Nrxn1, Mpc2, Gpr39, Trpm4, Pfkfb1, Kif5b, Kcnq1, Ptpn11,
Mir200a, Gpr27, Nmur1, Snap25, Adcy5, Osbp, Tcf7l2, Glul, Mtnr1a, Brsk2, Zbed6, Rac1, Camp, Slc9b2, Cacna1c, Sirt1, Tm7sf3, Map4k4, Myrip, Cd38, Glrx, Lepr, Jak2, Eny2, Hnf1a,
Ghrl, Pde1c, Sybu, Gipr, Mir410, Trpm5, Mrgpre, Nmu, Lrrc8a, Acsl4, Foxa2, Vsnl1, Gprc6a, Stxbp4, Ghsr, Lrp1, Drd2, Doc2b, Piwil4, Lrp5, Chga, Gnas, Gja1, Adcy8, Sox4,
Pim3, Cacng4, Isl1, Pfkl, Glud1

GO term: regulation of insulin secretion
Any process that modulates the frequency, rate or extent of the regulated release of insulin.
Identifier: GO:0050796
Parent terms: is a regulation of protein secretion; is a regulation of peptide hormone secretion
Regulates: regulates insulin secretion
Child terms with annotated genes: positive regulation of insulin secretion (114); negative regulation of insulin secretion (61); regulation of insulin secretion involved in cellular response to glucose stimulus (108)
